Relations of Homo sapiens NR2F1-AS1 in curated interaction databases, through Pathway Commons

NR2F1-AS1 interacts with NXF1 (BioGRID) [PMID 22658674]; SHMT2 (BioGRID) [PMID 22658674]; TRIM25 (BioGRID) [PMID 29117863].